Organism: Danio rerio
Source: FishEnrichr library GO Cellular Component 2018
Set type: genes annotated to a Gene Ontology cellular component

Genes (38):
- ankrd27 (ankyrin repeat domain 27 (VPS9 domain))
- atl1 (atlastin GTPase 1)
- chmp1a (charged multivesicular body protein 1A)
- chmp1b (charged multivesicular body protein 1B)
- chmp2a (charged multivesicular body protein 2A)
- chmp2ba (charged multivesicular body protein 2Ba)
- chmp2bb (charged multivesicular body protein 2Bb)
- chmp3 (charged multivesicular body protein 3)
- clec16a (C-type lectin domain containing 16A)
- cltcl1 (clathrin heavy chain like 1)
- cyb561a3a (cytochrome b561 family, member A3a)
- gosr2 (golgi SNAP receptor complex member 2)
- igf2r (insulin like growth factor 2 receptor)
- kidins220b (kinase D interacting substrate 220b)
- lamtor2 (late endosomal/lysosomal adaptor, MAPK and MTOR activator 2)
- ltv1 (LTV1 ribosome biogenesis factor)
- m6pr (mannose-6-phosphate receptor (cation dependent))
- mcoln1a (mucolipin TRP cation channel 1a)
- mcoln1b (mucolipin TRP cation channel 1b)
- pik3r4 (phosphoinositide-3-kinase, regulatory subunit 4)
- rab7a (RAB7a, member RAS oncogene family)
- rab7b (RAB7b, member RAS oncogene family)
- rnf128a (ring finger protein 128a)
- rnf215 (ring finger protein 215)
- si:dkey-13a21
- slc38a9 (solute carrier family 38 member 9)
- snx14 (sorting nexin 14)
- stard3 (StAR related lipid transfer domain containing 3)
- tmem192 (transmembrane protein 192)
- ttpa (tocopherol (alpha) transfer protein)
- vps35 (VPS35 retromer complex component)
- vps36 (vacuolar protein sorting 36 homolog)
- vps41 (VPS41 subunit of HOPS complex)
- vti1a (vesicle transport through interaction with t-SNAREs 1A)
- vti1b (vesicle transport through interaction with t-SNAREs 1B)
- wdr81 (WD repeat domain 81)
- wdr91 (WD repeat domain 91)
- zgc:100918 (zgc:100918)

Gene list: late endosome (GO:0005770)
